GO term: response to insulin
Species: Gallus gallus
Database: Gene Ontology annotations
Description: Any process that results in a change in state or activity of a cell or an organism (in terms of movement, secretion, enzyme production, gene expression, etc.) as a result of an insulin stimulus. Insulin is a polypeptide hormone produced by the islets of Langerhans of the pancreas in mammals, and by the homologous organs of other organisms.
Identifier: GO:0032868
Synonyms: response to insulin stimulus
Parent terms: is a response to peptide hormone
Child terms with annotated genes: cellular response to insulin stimulus (73)
Aspect: biological process
Evidence codes: IBA biological aspect of ancestor; IDA direct assay; IEA electronic annotation; ISS sequence or structural similarity; TAS traceable author statement

Genes annotated directly (3):
- LEP (leptin): involved in, IBA
- SLC2A1 (solute carrier family 2 member 1): involved in, IDA (occurs in myoblast) PMID:22859751; IBA
- TLDC1 (TBC/LysM-associated domain containing 1): involved in, IEA; ISS

Genes annotated directly: involved in, IEA (13):
- A0A8V1AFM6
- OGT (O-linked N-acetylglucosamine (GlcNAc) transferase)
- KCNQ1 (potassium voltage-gated channel subfamily Q member 1)
- SESN3 (sestrin 3)
- EIF6 (eukaryotic translation initiation factor 6)
- PCK1 (phosphoenolpyruvate carboxykinase 1)
- TRPV4 (transient receptor potential cation channel subfamily V member 4)
- CRY2 (cryptochrome circadian regulator 2)
- SORT1 (sortilin 1)
- ZBTB7B (zinc finger and BTB domain containing 7B)
- LOC107051846 (uncharacterized LOC107051846)
- SIRT1 (sirtuin 1)
- GHRHR (growth hormone releasing hormone receptor)

Shown not to apply (1):
- ACACA (acetyl-CoA carboxylase alpha): involved in, TAS PMID:11027684

Further genes annotated to more specific terms (71):
MAPKAP1, PCK2, APC, STXBP4, PRKDC, IGF2, INSRR, SOS2, FOXO1, FOXO4, CPEB2, LPIN2, A0A8V0YJ50, MTOR, PIK3R2, SOCS7, SLC25A33, IGF1, RHOQ, CAV2, GRB10, TBC1D4, PRKCZ, POU4F2, RAB31,
PIK3R1, TUSC5, INPP5K, MYO5A, SYAP1, SHC1, BCAR3, ZDHHC7, PDK4, INSIG2, GPLD1, LOC101750560, PRKCI, DNAI1, INHBB, PCSK9, PIK3R3, DENND4C, LPIN1, PARP1, RAB10, OTOP1, PKLR, IRS4, CAPN10,
A0A8V0XX09, RB1, KAT2B, IGF1R, A0A8V0X5D3, RPS6KB1, EPRS, GOT1, HDAC9, MAPK3, FER, GRB14, PIK3AP1, RAF1, HRAS, BGLAP, INSIG1, GRB2, ENPP1, INSR, C2CD5
